Compound: Lapatinib
Species: Homo sapiens
Database: DSigDB
Evidence: kinase inhibitor profiling, RBC panel

Targets (3):
- EGFR (epidermal growth factor receptor): 8.02% of control activity at 0.5uM
- ERBB2 (erb-b2 receptor tyrosine kinase 2): 9.57% of control activity at 0.5uM
- ERBB4 (erb-b2 receptor tyrosine kinase 4): 11.19% of control activity at 0.5uM
